# PPARG (peroxisome proliferator activated receptor gamma)

Organism: Homo sapiens
Source: ChEA3 tissue library, osteoblast
Content: genes co-expressed with the factor in samples of this tissue

Co-expressed genes (299):
SVEP1, HOXD11, ZBTB16, ACSS1, POM121L3P, MAOA, KLF15, CEBPD, PNMA8B, CDIPT, FBLN1, RGCC, GPX3, ACVRL1, HOXA11, SRPX, HOXD10, PIK3R1, TMT1A, EDNRB, TNIP2, POM121L1P, SYPL2, SLC26A6, ITPKC,
CFD, GGT5, CSF1, CLDN7, AC234582.2, EVA1C, CILP, CACNB2, IFITM2, CEBPB, C15orf61, DKK1, FAM20A, OAF, GJD3, ISL2, ADM, RPL36A-HNRNPH2, GRIA1, CCDC69, BCRP1, SLC43A1, PISD, S1PR2, RP13-88F20.1,
AVIL, WEE1, FMO4, DPT, GLUL, SOX13, TWIST1, CST3, RASL10B, TMEM98, CHST2, SNCAIP, SBNO2, POM121L7P, OBSL1, CFAP126, MARCHF10, ADCY3, DAB1, IL1R1, TLE1, ADAM33, POM121L9P, ATP8B4, SOD3,
HOXA10, AKR1C2, IRS2, PTK2B, ADGRA2, SCN1A, SIX5, IL6R, SRRM3, RNASEK-C17orf49, ARID3A, CCDC102A, EEPD1, NYNRIN, GRAMD1A, IRAK3, ZNF497, CYP7B1, ADH1A, HAND2, TMEM204, CYB5A, TYMP, FAM167B, TIMP4,
GBGT1, PER1, ROM1, GPR153, MAN2B1, S1PR3, MYLKP1, MAML3, NR2F1, STK11, PRR5, CHKB-CPT1B, FBLN5, NR1H3, C4B, TNFSF13B, ROR2, EGLN2, SOD2, RASL11A, YPEL3, RIPOR3, KCNE3, SALL1, SOCS1,
TBX4, ARHGAP6, STAT5A, PDK4, MYPOP, C1R, HS3ST4, MMD, CIMAP1B, C1QTNF7, GSTK1, TCIM, RP11-78F17.3, RIN2, HSPA2, FOXF1, EPHB6, RP11-1035H13.3, CLDN23, MME, ADH1B, OBSCN, MMP7, DAPK2, ALDH1A1,
FOXF2, NFIA, MITF, HEXD, F10, HR, COL7A1, AGTRAP, CPXM2, YPEL4, TWIST2, RGMA, ZBTB7A, APCDD1, C3, THRA, PTCH1, LDB1, HS6ST1P1, FTH1P21, PTX3, LMTK3, CLIC6, COL27A1, SIM1,
MEIS1, APOD, PLEKHA6, TMEM79, SLC22A17, AC114755.3, TBX5, PCOLCE, C1QTNF1, FKBP5, TBKBP1, TSPAN4, HOXA13, CHST7, CHRDL1, ZNF519P3, SFRP1, IL10RB, SLC66A1LP, BRINP2, BHLHE22, KB-1683C8.1, LINC02572, OXT, CRABP1,
STRA6, OSR2, THRAP3P1, SAA1, CYP27A1, OLFM4, BTBD2, CAT, MASP1, PLB1, GAA, STOM, BMF, CDC42EP5, SOX12, TNFAIP2, IFITM3, TRANK1, AEBP1, ANO4, GNPTG, SH3BP2, PLEKHH3, SLC39A8, CHRM2,
EVA1B, RASL11B, PAPLN, ARMC12, POR, IMPA2, OR7E4P, HLA-E, OSBPL5, LAMA2, SNX19P2, STARD3, ACKR4, WHAMM, HSD11B1, LRRC24, XPC, SHOX2, REXO1L2P, SAA2-SAA4, CTBP1, STEAP1, C1RL, FOXO3, TNFRSF1A,
HLA-H, PLXNC1, KCNIP3, CDC20P1, ADH5, PRSS59P, TMEM240, ADRA1B, AC069368.3, SLC7A5P2, EEF1A1P10, CPM, SYN2, CYP19A1, EIF4BP2, TNFSF12, CROCCP2, LPIN3, PTPRU, NR2F6, TMEM140, FBLN2, USF2, HIF3A, HCG4P11,
FAM107A, EHD3, CNNM1, RAB3D, UCN, PGS1, TTTY25P, IP6K3, TBX3, SORBS1, RNF175, FABP4, CLEC14A, CTD-2576F9.1, ARAP1, RGL3, PRIMA1, SHC3, CTD-3107M8.2, TPT1P5, DNM1, SHOX, JAK3, TSC22D4
